microRNA set: Prader-willi syndrome
Species: Homo sapiens
Database: miEAA, MNDR precursor

microRNAs (3):
hsa-mir-34a, hsa-mir-541, hsa-mir-885
